# Tuberculoid leprosy

Organism: Homo sapiens
Source: DisGeNET, all sources
Class: Disease or Syndrome

Score below 0.1, mostly text-mined (35):
HLA-DRB1 HSPD1 IL17A TRBV20OR9-2 TNF CDR3 CASP1 CD40LG CDKN2A FLNB GEM HMOX1 HP HSPE1 ICAM1 ICAM2 IL12RB2 IL18 KIR2DL1 KIR2DL3 KIR2DS3 KIR3DL1 NGF NGFR S100A6
TAP1 TAP2 TFRC VCAM1 VDR USO1 NXF1 SEC14L2 KIR2DS2 H3P10

UMLS: C0023351
